Organism: Homo sapiens
Source: miEAA, miRWalk GO mature

microRNAs (36):
hsa-let-7b-5p hsa-miR-1-3p hsa-miR-107 hsa-miR-1180-3p hsa-miR-132-3p hsa-miR-16-5p hsa-miR-185-5p hsa-miR-186-5p hsa-miR-18a-3p hsa-miR-191-3p hsa-miR-193b-3p hsa-miR-196a-5p hsa-miR-196b-5p hsa-miR-20a-5p hsa-miR-222-3p hsa-miR-25-3p hsa-miR-30d-5p hsa-miR-320a-3p hsa-miR-320b hsa-miR-320c hsa-miR-324-3p hsa-miR-324-5p hsa-miR-330-3p hsa-miR-34a-5p hsa-miR-423-5p
hsa-miR-455-3p hsa-miR-484 hsa-miR-505-3p hsa-miR-615-3p hsa-miR-7-5p hsa-miR-708-5p hsa-miR-877-5p hsa-miR-9-5p hsa-miR-92a-1-5p hsa-miR-92a-3p hsa-miR-935

microRNA set: GO0009987 cellular process
